Organism: Homo sapiens
Source: Enrichr library Rare Diseases AutoRIF Gene Lists
Set type: genes associated with a disease
Resource: https://amp.pharm.mssm.edu/geneshot/

Genes (118):
- ABCG5 (ATP binding cassette subfamily G member 5)
- ABCG8 (ATP binding cassette subfamily G member 8)
- ABO (ABO, alpha 1-3-N-acetylgalactosaminyltransferase and alpha 1-3-galactosyltransferase)
- AGA (aspartylglucosaminidase)
- AIDA (axin interactor, dorsalization associated)
- AIP (AHR interacting HSP90 co-chaperone)
- ARNT2 (aryl hydrocarbon receptor nuclear translocator 2)
- ARPC5 (actin related protein 2/3 complex subunit 5)
- ARPC5L (actin related protein 2/3 complex subunit 5 like)
- ATP11C (ATPase phospholipid transporting 11C (ATP11C blood group))
- BMP4 (bone morphogenetic protein 4)
- C2 (complement C2)
- CFC1 (cryptic, EGF-CFC family member 1)
- CPD (carboxypeptidase D)
- CRH (corticotropin releasing hormone)
- CXCL9 (C-X-C motif chemokine ligand 9)
- CYP19A1 (cytochrome P450 family 19 subfamily A member 1)
- CYP2D6 (cytochrome P450 family 2 subfamily D member 6 (gene/pseudogene))
- CYP7A1 (cytochrome P450 family 7 subfamily A member 1)
- CYP7B1 (cytochrome P450 family 7 subfamily B member 1)
- DNAAF1 (dynein axonemal assembly factor 1)
- ELF4 (E74 like ETS transcription factor 4)
- ELK1 (ETS transcription factor ELK1)
- EMX1 (empty spiracles homeobox 1)
- F2 (coagulation factor II, thrombin)
- FCGR1A (Fc gamma receptor Ia)
- FH (fumarate hydratase)
- FOS (Fos proto-oncogene, AP-1 transcription factor subunit)
- FOXA2 (forkhead box A2)
- GAS1 (growth arrest specific 1)
- GFRA2 (GDNF family receptor alpha 2)
- GH1 (growth hormone 1)
- GHR (growth hormone receptor)
- GHRH (growth hormone releasing hormone)
- GHRHR (growth hormone releasing hormone receptor)
- GHSR (growth hormone secretagogue receptor)
- GLI2 (GLI family zinc finger 2)
- GLI3 (GLI family zinc finger 3)
- GNA11 (G protein subunit alpha 11)
- GNAI1 (G protein subunit alpha i1)
- GNAI2 (G protein subunit alpha i2)
- GNAI3 (G protein subunit alpha i3)
- GNAQ (G protein subunit alpha q)
- GNAS (GNAS complex locus)
- GPI (glucose-6-phosphate isomerase)
- GPR101 (G protein-coupled receptor 101)
- GPR161 (G protein-coupled receptor 161)
- HBA1 (hemoglobin subunit alpha 1)
- HES1 (hes family bHLH transcription factor 1)
- HESX1 (HESX homeobox 1)
- HGH1 (HGH1 cochaperone)
- HLA-A (major histocompatibility complex, class I, A)
- HLA-DRB1 (major histocompatibility complex, class II, DR beta 1)
- HP (haptoglobin)
- IDS (iduronate 2-sulfatase)
- IFI16 (interferon gamma inducible protein 16)
- IGF1 (insulin like growth factor 1)
- IGF1R (insulin like growth factor 1 receptor)
- IGFALS (insulin like growth factor binding protein acid labile subunit)
- IGFBP3 (insulin like growth factor binding protein 3)
- IGHD (immunoglobulin heavy constant delta)
- IGSF1 (immunoglobulin superfamily member 1)
- IRF6 (interferon regulatory factor 6)
- LARS1 (leucyl-tRNA synthetase 1)
- LDLR (low density lipoprotein receptor)
- LHX3 (LIM homeobox 3)
- LHX4 (LIM homeobox 4)
- LIM2 (lens intrinsic membrane protein 2)
- LRP2 (LDL receptor related protein 2)
- MEN1 (menin 1)
- MSC (musculin)
- NODAL (nodal growth differentiation factor)
- NPC1L1 (NPC1 like intracellular cholesterol transporter 1)
- NR0B1 (nuclear receptor subfamily 0 group B member 1)
- OTX2 (orthodenticle homeobox 2)
- PAX6 (paired box 6)
- PIP (prolactin induced protein)
- PITX1 (paired like homeodomain 1)
- PITX2 (paired like homeodomain 2)
- PNPLA6 (patatin like domain 6, lysophospholipase)
- POMC (proopiomelanocortin)
- POU1F1 (POU class 1 homeobox 1)
- PRKN (parkin RBR E3 ubiquitin protein ligase)
- PRL (prolactin)
- PROK2 (prokineticin 2)
- PROKR2 (prokineticin receptor 2)
- PROP1 (PROP paired-like homeobox 1)
- PTCH1 (patched 1)
- PTH (parathyroid hormone)
- RBM28 (RNA binding motif protein 28)
- RNPC3 (RNA binding region (RNP1, RRM) containing 3)
- ROBO1 (roundabout guidance receptor 1)
- SHBG (sex hormone binding globulin)
- SHH (sonic hedgehog signaling molecule)
- SIX4 (SIX homeobox 4)
- SLC15A4 (solute carrier family 15 member 4)
- SLC20A1 (solute carrier family 20 member 1)
- SOX2 (SRY-box transcription factor 2)
- SOX3 (SRY-box transcription factor 3)
- SP1 (Sp1 transcription factor)
- SPCS2 (signal peptidase complex subunit 2)
- SPR (sepiapterin reductase)
- SRI (sorcin)
- SRY (sex determining region Y)
- SST (somatostatin)
- STAT5B (signal transducer and activator of transcription 5B)
- STH (saitohin)
- STS (steroid sulfatase)
- STX16 (syntaxin 16)
- TBX19 (T-box transcription factor 19)
- TMEM67 (transmembrane protein 67)
- TRH (thyrotropin releasing hormone)
- UCP2 (uncoupling protein 2)
- WDR11 (WD repeat domain 11)
- WFS1 (wolframin ER transmembrane glycoprotein)
- ZAN (zonadhesin)
- ZIC2 (Zic family zinc finger 2)
- ZIC3 (Zic family zinc finger 3)

Set: Familial hypopituitarism
